GO term: free ubiquitin chain polymerization
Species: Xenopus tropicalis
Database: Gene Ontology annotations
Description: The process of creating free ubiquitin chains, compounds composed of a large number of ubiquitin monomers. These chains are not conjugated to a protein.
Identifier: GO:0010994
Parent terms: is a protein polymerization; part of ubiquitin recycling
Aspect: biological process
Evidence codes: ISS sequence or structural similarity

Genes annotated directly (1):
- ube2s (ubiquitin conjugating enzyme E2 S): acts upstream of or within, ISS
